GO term: bicarbonate transport
Species: Macaca mulatta
Database: Gene Ontology annotations
Description: The directed movement of bicarbonate into, out of or within a cell, or between cells, by means of some agent such as a transporter or pore.
Identifier: GO:0015701
Synonyms: hydrogencarbonate transport
Parent terms: is a transport
Aspect: biological process
Evidence codes: IBA biological aspect of ancestor; IEA electronic annotation; ISS sequence or structural similarity

Genes annotated directly (4):
- SLC4A7 (solute carrier family 4 member 7): involved in, IBA; IEA
- SLC4A9 (solute carrier family 4 member 9): involved in, IBA
- CFTR (CF transmembrane conductance regulator): involved in, IBA; IEA; ISS
- SLC4A1 (solute carrier family 4 member 1): involved in, IBA; IEA

Genes annotated directly: involved in, IEA; IBA (5):
SLC4A10, SLC4A2, SLC4A4, SLC4A5, SLC4A8

Genes annotated directly: involved in, IEA (13):
- CA4 (carbonic anhydrase 4)
- SLC26A10 (solute carrier family 26 member 10)
- SLC26A6 (solute carrier family 26 member 6)
- SLC26A7 (solute carrier family 26 member 7)
- SLC39A10 (solute carrier family 39 member 10)
- SLC39A12 (solute carrier family 39 member 12)
- SLC39A14 (solute carrier family 39 member 14)
- SLC39A4 (solute carrier family 39 member 4)
- SLC39A5 (solute carrier family 39 member 5)
- SLC39A6 (solute carrier family 39 member 6)
- SLC39A8 (solute carrier family 39 member 8)
- SLC4A11 (solute carrier family 4 member 11)
- SLC4A3 (solute carrier family 4 member 3)
